ZNF143 (zinc finger protein 143) (part 5 of 9)
Homo sapiens, GTRD 20.06

Method: at least one ChIP-seq meta-cluster of the factor in the promoter, -1000 to +100 bp from the transcription start site

Bound genes, continued:
RAB14, PPM1B, H2AC9P, ENSG00000233044, GRK6, FBXO8, ECPAS, SLAIN2, ENTPD5, ENSG00000255369, LINC02282, NEPRO-AS1, RNU6-179P, TAF1B, RPS26P59, GAS7, PAEP, FN3KRP, RPL17, RNA5SP486, LOC124905119, HHEX, BNIP3P11, USP38, ZIC3,
CCDC80, AP001178.1, PPP2R3C, ENSG00000217178, SNX9, FAH, GEM, CAPS, CDIPT, RALGAPA1, TUBAP14, RORA, RAPGEFL1, LINC02356, CHEK2P2, CHIC1, MDM2, AOC1, LEFTY2, ENSG00000253395, F2RL1, CABP1, REEP6, LINC02864, RDH10,
TBC1D9, TSTD1, MRPS21P7, CCR10, AC023403.1, LOC105372430, VPS13B, SLFN11, ZBTB44-DT, NPHP3-AS1, MIR499B, PSMB8, SMARCC2, RMDN2, ENSG00000259603, SPOCD1, EBI3, SNAP25, OPA3, ENSG00000234311, SELENOK, NACA2, PCDHB3, ENSG00000255949, ST6GALNAC1,
HAUS8, MRPL15, NCOA4, PURA, ARVCF, MYO15A, DCX, TUSC1, ENSG00000226819, AP000424.2, PGPEP1L, SYS1-DBNDD2, CC2D2B, ZNF277, CCDC169, NBPF12, LGMN, DAO, AL163192.1, YPEL4, ENSG00000281192, BASP1-AS1, ENSG00000248127, SSTR1, ENSG00000253125,
RPL18AP5, ACOT9, RNF122, CNR1, GRIN2B, CAMK2D, ENSG00000233010, CALHM2, GLS2, MRPL27, TPM4, LOC112267992, KIAA1958, POP4, SLC36A4, RBM15B, ENSG00000242307, OR2W5P, LACTB2, AC034187.1, AHR, RFC1, RPL21P88, PLCB2, DLGAP1-AS6,
ZIC4, RNF4, ZNF573, TIMP1, AC012366.1, ZNF841, COX14, RNPS1, ENSG00000225879, LINC01304, TRMT10B, ENSG00000164616, ZKSCAN7, AC097724.1, FLACC1, TRMT10A, AL136359.1, KCTD4, LOC100505985, SAP30BP-AS1, AL356309.2, CTNND1, EDC4, ENSG00000220804, AC010201.1,
RNU1-155P, CNIH3-AS2, ADA, ENSG00000250816, OR5T1, HMBOX1, AL591222.1, CIRBP, KCNIP1-OT1, MMP17, CLUH, ARRDC3, HMGB3P31, RNA5SP452, TDG, ADAMTS9-AS1, MRPL24, RPL32P27, COX6CP5, PLP1, MIR4293, PTGES, H4C5, RNU6-968P, URAHP,
PLEKHM1P1, ZWINT, EIF2AK1, FXYD6-AS1, TRIM47, CCDC107, AHDC1, CHGA, ZNF335, TMEM54, CDK20, MAFG, ZNF860, BIRC5, MIR130AHG, HS1BP3, AC010451.2, STX6, ENSG00000271457, LINC02983, ENSG00000278013, NHP2, AL450344.1, ZNF155, PTRH1,
SUDS3, CCL28, CSTF2T, ENSG00000259319, AC084819.1, ENSG00000220267, LRRIQ3, LOC101929408, ENSG00000279579, AC090587.2, RN7SL2, TMEM39A, LRCH4, ENSG00000251518, LOC105369306, ZNF770, ENSG00000249942, GPN3, MRPS14, MTMR10, LINC02985, KIAA1671, GRID1-AS1, DNAJC6, IMPDH1,
RN7SL815P, CACNA2D4, ERI1, RHOBTB1, EPB41L4A, ENSG00000270748, NR1H4, BPIFB4, EIF5, MAP3K4-AS1, RORB, IFNAR2, PMS2, ALDH1L1-AS2, HDAC11, AC007795.1, AL050402.1, SKP2, FAM170B-AS1, TNRC18, AC012464.2, ABLIM2, MAP3K3, ENSG00000212961, U2AF2,
PCTP, SLC35C1, OASL2P, ITGA5, LARP4B, PREPL, ENSG00000232554, TPR, CPSF2, ENSG00000279119, ENSG00000228293, KIAA0513, ENSG00000270745, APOBEC3B, SMIM43, ZNF778, ZRANB2-DT, MRFAP1, LINC02517, LINC01978, BCAR1, CERCAM, ATXN2-AS, ZIM2-AS1, NUP62CL,
DSCAM-AS1, AMD1, ENSG00000267767, SLC7A1, LITAF, LCN2, DRAM2, SULF2, ENSG00000272679, NUB1, AQP5, AIRIM, ENSG00000258010, CT83, ZSWIM8, BOD1L2, ENSG00000217041, FAM13C, ENSG00000253695, ATP6V1D, PRNP, WIPF3, FSIP2, INO80D, ONECUT2,
CA13, ENSG00000236703, JPH1, IDS, INTS6-AS1, DHRS3, ZFP28-DT, ZNF77, ZNF217, FSBP, ENSG00000231170, RNU6-1248P, ALOX15, GPATCH8, WWTR1-AS1, TDRD3, PDXDC1, TRAV2, ELL2, MIOX, STARD5, CLDN3, KMT2E, DEPTOR, ENSG00000232783,
AC010913.1, ENSG00000225028, AC080013.6, RNF168, P4HA2, ENSG00000249028, DHX16, LINC00494, HGSNAT, RNU6-201P, ENSG00000257379, AC001226.1, TMEM60, ENSG00000263326, RNU6-176P, ENSG00000231123, ENSG00000249406, ANP32B, STT3A-AS1, RPS4XP19, GGA3, AAR2, TNS3, ZNF473CR, ENSG00000233825,
AC097358.2, AC004067.1, RHBDF2, NEK6, TSHZ2, RPLP0P2, NFIA, SNX24, RUNDC3A, GDPD2, WBP11, ENSG00000214077, GPX8, MARS1, AGPS-DT, ENSG00000242507, COL2A1, SYCN, SPINK4, LOC101060067, LINC00861, SGCE, TSPEAR-AS1, SPAG8, ENSG00000229716,
ID2, ZNF205, GLULP4, CYP39A1, CMIP, RHCE, DENND1B, SLC39A8, ZNF799, ENSG00000230398, VDAC2, MIR648, IGHVII-30-21, BTN3A2, GIT1, RNVU1-34, TPM2, SNORA68B, HTR5A, DCUN1D3, ACTN4, LINC02669, ENSG00000253677, AC010542.2, PDE4DIPP6,
ENSG00000271853, CREB3L1, RNU7-25P, KRTAP17-1, SLC7A6OS, SMIM29, DNAJA3, AC090559.2, CSRP2, BCL9, PAFAH2, UXT-AS1, MARK2P18, C12orf56, ENSG00000244627, SPNS2, USP5, NDUFB7, UQCRC2, SMCO4, ENSG00000278938, AC242426.2, ICAM4-AS1, SEMA6C, HIPK3,
LINC02614, NEK10, AP3B2, MAB21L3, KRTAP20-1, NAT1, ENSG00000226147, B4GALT1-AS1, PROSER2, CFAP157, SYNGR4, ENSG00000257894, MAGI2, ENSG00000267334, AC116021.1, LINC02684, GPRC5D-AS1, ENSG00000232412, CD302, MAPK14, C1orf56, ENSG00000279663, ENSG00000214533, CASP10, NDUFAF4,
OSGIN2, LARGE2, SNAI2, CDH15, PSKH1, KRT10, SERPINB8P1, IGLJ5, CYKILR, GUCY1B2, COL6A5, PARP3, AC063976.1, IFT172, CCND3, AC011005.4, ISG15, KLRG2, LOC122526780, HLA-DRB5, CLDN7, AC015936.2, EIF1B, ENSG00000257389, HDIP1,
UBXN10, METTL25, ENSG00000219088, BPIFB9P, CTRL, ZNF141, B3GALT4, KLF13, ABITRAM, MICA, SWAP70, U47924.2, ENSG00000257767, GPNMB, ENSG00000267618, ENSG00000278406, WDR45B, SGSH, TPPP3, CCDC157, AC100835.1, GFRA1, ENSG00000236908, LTBR, JMJD1C,
MIR4716, SEMA6A-AS2, AC018521.2, USP49, SETMAR, ERFE, NUDT12, ENSG00000249745, HCST, TACC1, RSKR, RNF26, SKP1P4, SLC18B1, GORAB, AC093227.1, TDRD5, BAZ1A, GH1, PPP1R8, PPDPF, GIN1, AL353803.2, FAM86KP, ZNF429,
CENPM, RPL21P18, ENSG00000256164, ENSG00000227180, PPA1, SULT1A2, PPP1R15A, ARHGAP27P1-BPTFP1-KPNA2P3, ALOXE3, LINC02102, FAM225B, AL356108.1, MIR5694, GABPB2, ACTR8, BLOC1S5-TXNDC5, LTF, RIPK4, AC132872.1, APBB1, MED12L, ENSG00000223353, KDM1A, AL807752.2, RNA5SP243,
CTPS2, RRP7BP, PKMYT1, RTEL1-TNFRSF6B, MBD6, TOP2B, SEPTIN7, AC245014.1, AL359711.2, UNC80, ENSG00000176222, SGMS2, FBXW5, CT45A10, RPL8, MILIP, ATP11B, MRAP2, SERPINB1, GJA3, ARL5B, RALB, OSER1-DT, RPL26P6, SRGN,
TINAGL1, AHCYL1, ENSG00000255965, ENSG00000271119, ARAP2, GRIK4, PTTG1IP, SP2, ALG8, AC091965.1, CDH1, DMTF1, EIF3F, FAM149DP, GSDMB, ENSG00000260488, FAM111A-DT, TRNT1, TMEM69, MARCHF6-DT, ENSG00000270578, AC087164.1, STIM1, LOC101927769, THEMIS2,
TRMU, TOMM6, DPP9, P4HA3-AS1, AC027682.6, FNBP1L, AC008897.2, ENSG00000228144, ADCY3, ARL3, LINC02400, LOC107984948, EGFR-AS1, ADGRD2, FEZ2, ENSG00000228817, MEGF10, RNU6-821P, PFDN4, ZNF431, EFHD2, ZMIZ1, GGTA1, MIR8074, THAP1,
AGTR1, SH3KBP1, BCL6, SET, FOXA2, AL353801.3, SNORD65, SLC38A9, ENSG00000276019, SF3B5, PITX1, SEC62, AL591721.1, IGLVI-70, MIR342, ETFRF1, SMAP2, LOC100287148, AC090260.1, INSRR, CCDC152, DHRS1, ENSG00000230101, PPP1R13L, MCHR1,
LCMT1-AS2, MRTFA, DDX10, AL353651.1, CCR5, ANXA9, AC079834.2, TP53I3, TTC1, GRID1-AS2, ENSG00000278999, SNX14, MILR1, RAD21L1, AC005746.2, BEST2, ZNF704, RPL5P24, ENSG00000283138, LINC02172, RNA5SP101, AC138761.2, KTI12, ATMIN, AC010894.3,
HACD2, TMEM94, DUSP8, ENSG00000277563, LOC101928893, HAP1, RNU6-1187P, PIWIL1, HCFC1, RPL13AP13, AC022509.3, ENSG00000276067, PDLIM4, BCAN, ABHD15, PLPP5, CAAP1, AC008764.6, AC093248.1, RBP5, STEEP1, RN7SL521P, WTIP, TMEM41B, ANO7,
SFT2D3, ZNF833P, ENSG00000268889, ENSG00000253852, CIMIP2C, OSBPL3, C15orf62, ENSG00000272762, PGGHG, ENSG00000228757, AC008686.1, PCLO, MRPL35, GANAB, RABL3, ADGRL1, ENSG00000273269, RRAGA, R3HDML-AS1, XPA, ZSCAN5A-AS1, SIPA1L2, PRICKLE1, AC021491.4, CLSPN,
POLR1G, ARHGEF10, SNORA73A, SCTR-AS1, ENSG00000260837, SNORA24, IGSF9B, UBE4B, BRCA1, RNU6-110P, IFT46, FAM117A, RNVU1-6, PRPF3, PML, CCDC102B, AP2A1, LOC124903750, ACP7, ENSG00000257327, ENSG00000228327, PKN1, LOC105370409, WDR46, ARTN,
NPM1P25, FASTKD1, ENSG00000264538, SRBD1, SEMA6A, CXXC4, TRIM15, DTD1-AS1, ARHGAP24, KMT2D, AL645608.1, LLPH, ADRA1D, ENSG00000277830, DSCR9, MIR2113HG, MIR376C, OARD1, SMC2, CD9, RPS2P46, LINC01278, ENSG00000279686, ZNF185, IGKV6D-41,
ENSG00000215237, ZBTB45, CD101-AS1, BAG5, ENSG00000236890, PSMD11, TMEM268, RASSF8, UPF3A, KYAT1, SLAMF6, AL353801.1, KRTDAP, CSMD3, RGMB-AS1, ACSS3, COIL, ENSG00000230185, ENSG00000275693, YOD1, AL807752.3, TMEM210, ASIC2, GPX5, CARHSP1,
KDM1B, ATP6V0E1P1, ENSG00000176933, DPH2, ZNF234, MIR1286, ENSG00000236080, BMPR2, SLC25A16, AC145285.6, TCIM, ENSG00000226059, MYO7A, MIR4671, LIFR, COQ9, CTSV, PSMG3, CSKMT, SNAI1, STAG1-DT, ENSG00000231755, FAM199X, SERINC4, ENSG00000260803,
PCDHA13, TAS2R38, CCT3, SCO1, GTF2IP12, GOLGB1, RNU6-792P, ENSG00000269961, ENSG00000234832, ATG4C, SYNPO2L, SNUPN, RAB33B, RAB30, HSF2BP, AP1M2P1, AL035420.3, LRRC45, ENSG00000227625, ZNF808, UNG, EGFR, AL133396.2, PFAS, ENSG00000242147,
NKD2, AMPD2, ADGRG6, ZNF660, GAA, RNA5SP331, MYH7B, SRGAP1, AC009097.4, ASB15-AS1, NGLY1, PPP5D1P, N4BP3, YWHAE, APRT, ZSCAN9, SAG, CCN2, ENSG00000279332, HPYR1, RNA5SP392, UTP15, ENSG00000230777, ARK2C, SMUG1,
ABCC11, AP001972.4, CAPN13, AC009902.3, ENSG00000250400, HHAT, AC068025.1, TSEN54, TTC39C, TCAIM, PARPBP, RNA5SP78, PEX11A, ENSG00000259467, RPS12, ENSG00000231654, ELFN2, USP46-DT, RN7SL862P, MOB1A, SNHG21, ZCCHC9, PPP5C, ENSG00000277427, LOC124903398,
OSTC, H2AZ1, RHOC, AC074212.1, AC239799.1, LINC01409, ENSG00000200131, GARNL3, TMEM176A, E2F7, AL391336.1, TOR3A, LRRN2, AL391497.1, STAM2, MRPS2, ENSG00000226755, MED31, C10orf67-AS1, AC106874.1, OSR2, KCTD19, ENSG00000234614, ENSG00000282940, AC067930.1,
SCN2A, ENSG00000261522, HCG18, ENSG00000280440, ACAP3, AC010271.2, SNORD27, TTC24, SYTL4, PLA2G2A, MBL1P, GTF2F2, GTF3C4, ENSG00000283580, AC005225.2, ENSG00000177803, EMP1, ANGPT1, KIF1C, TMED1, ME3, INPP4B, A2M-AS1, ENGASE, ZC2HC1C,
BNIP2, AC026691.1, D2HGDH, EIF4A2P5, SAP18, ENSG00000245662, ENSG00000245904, TAOK3, TRDMT1, ENSG00000265257, MRPL58, TRPS1, ENSG00000250995, JMJD7-PLA2G4B, ING2, SLC38A1, ENSG00000279140, MIR600HG, COBLL1, AL589765.5, SMYD2, ZNF497, CDC42EP3, AL663074.1, AC090286.1,
NMNAT1, AAK1, LINC02889, ENSG00000230910, CCPG1, RN7SKP64, CBFA2T2, RAB3D, ENSG00000279933, ENSG00000232314, ENSG00000271215, CD79B, AC068987.3, MGAM2, TNK2, AGL, TRIOBP, CTDNEP1, RNA5SP106, PKP2, ENSG00000261227, LYSMD4, ATP5MC2, PPIL3, MAGI2-AS3,
ZNF184, MRPS31, ENSG00000251348, ENSG00000234784, SNRPF, ATP13A3, CCDC30, CHLSN, CCDC185, MST1R, ZNF816-ZNF321P, ENSG00000280003, AL031432.3, MUC20, FER1L4, C2orf69, ENSG00000225814, RGS4, CMKLR1, FANCI, MAPRE1, AC004839.2, FAM162B, ZFAS1, COLCA1,
AC009228.1, RN7SL363P, AC093388.1, LOC101928401, BRF2, LTN1, AP000347.2, LINC02522, BDH1, HMGN3-AS1, ACTL8, SENP7, DGKI, ZNF692, RNU6-883P, OTUD3, EEF1A1P23, CEP20, LINC00358, ENSG00000213091, TLR10, CTDP1-DT, NFIX, MTND6P14, FAM86C1P,
AC124066.1, AC011445.1, UICLM, NAP1L4, ENSG00000227765, BSDC1, ENSG00000275613, AC008763.1, MIR3155A, SMIM13, RTBDN-AS1, PGM1, HMBS, B4GALT6, MIR6803, AL035541.1, CUL5, RASGRP4, SRI, ZNF526, ASTE1, AURKC, ATP8A1, SLC23A2, ENSG00000272897,
BDKRB2, ENSG00000235182, FHAD1, IGHV3-73, DGCR8, TMEM154, MIR6784, CLUL1, ENSG00000237662, ENSG00000233860, SERHL2, AL512380.2, SP7, RN7SL1, TFAP2E, MBD1, AL355483.1, RAMP2-AS1, ADHFE1, C3orf85, ZNF268, RN7SL403P, FGFBP2, SRCAP, ENSG00000179141,
ENSG00000277142, AC127024.2, COL18A1, ENSG00000270249, FGD6, AL121985.1, GRPR, CA5B, ITGB5, ENSG00000272146, ADRA2B, MICU1, LOC124900223, LOC105377862, AL390816.1, EXOC6B, SERTAD3, DOCK7, TNXB, NME4, AC092068.1, ENSG00000237517, C6orf15, FAS, IPO8P1,
SPC25, CENPU, AC004895.1, AL109930.1, ENSG00000261226, AC092720.1, TMED6, AL078645.1, ENSG00000260113, MAP2K2, ENSG00000262920, H2BC5, ZNF321P, MRPL40, LRRC23, LINC01925, NHERF1, KHSRP, CLDN15, ARHGEF16, SRD5A3-AS1, AC130343.2, CFLAR-AS1, CPEB2, AC006460.1,
ZNF565, ENSG00000278863, OR6M2P, LINC01126, DHX35, MPPE1, LOC100422627, DCAF1, ENSG00000279017, HIF1AN, LAMTOR3, ASB18, ENSG00000249307, NUTM2B-AS1, CYP2B7P, TMEM91, MCM3AP-AS1, ENSG00000266561, SLC8B1, BGN, FNDC3B, FBXO30, PIH1D2, LNCMB1, NAGPA-AS1,
ARNT, DOC2B, LDLRAD3, BCAS1, RNU4-82P, ITGB2, PRPF8, ANTXR1, PTGER1, FBXL18, DBR1, LINC00339, CCDC68, ENSG00000229291, POP1, C2orf15, ENSG00000266824, ID3, TENT4B, INPP5E, AC005329.2, STT3A, PRKN, SLC7A6, RNU6-253P,
ATP5MC3, PAMR1, RAPGEF2, SHROOM2, NCKAP1, HUNK, MIR498, FOXA1, GCFC2, RELT, MFF, CAMTA1, SNORD59A, ENSG00000230165, AC078828.1, RUNX3, MIR200CHG, ENSG00000222604, ENSG00000272896, AC111170.2, ENSG00000261595, PIK3R2, LINC00853, EEF1GP8, AL162171.1,
HOMER1, MAPK7, NDST3, MTA3, TEX38, LINC01159, ENSG00000270775, TMTC4, AP001469.2, ENSG00000267725, ENSG00000271040, CBLL1-AS1, RAD23BP1, ULBP2, MTRFR, ENSG00000270588, C9orf72, RABGAP1L, ENSG00000235060, RPL7AP44, GNS, THADA, AC012409.1, CYP4F2, AC016822.1,
CD27, IKBKE, FAM107A, AC104985.2, HERPUD1, ALDH4A1, ENSG00000272657, FAM86DP, ENSG00000245059, RNA5SP232, MGAT4EP, PTPRO, TMEM218, ENSG00000256984, SIRT2, DSG2, RRS1, XIST, ANAPC11, MUC21, SIRT1, MCTP2, PDE11A, SMOX, GEMIN4,
FPGS, LIN28B-AS1, ENSG00000250362, ENSG00000279502, ALDH7A1, ENSG00000280390, ZNF107, RAD50, AC127537.1, NCR3LG1, EXOSC2, COL17A1, PARS2, SYCE2, ATG9A, AL121885.3, ZNF574, TAS2R13, AC019349.1, GLRX3, ZNF551, ENSG00000219190, RBBP8NL, AC003102.1, RAD21-AS1,
ENSG00000279339, ENSG00000271918, IBA57, ATP5PB, KDM5D, CHRM3, ERMARD, TSHZ1, RSPH4A, CBX3P2, AKIP1, HCAR1, MEIS2, AC091059.1, DHCR24, HPS1, CSTF3-DT, SPATS1, SGPP1, ZIK1, AC068205.2, ENSG00000202344, CHRNB4, VIRMA, TSSK4,
GANC, KARS1, AC113615.1, PCDHGA12, YBX1P7, TMED5, SPATA3, TRIM38, PLEKHH3, ENSG00000277694, P2RX3, PSMD1, ENSG00000224136, TMEM272, VPREB1, CP, HES6, AC011495.3, AGO4, AL078581.3, AL031848.2, LILRB4, RPL17P16, ENSG00000226822, CALML4,
RPS23, AL158835.2, SLC41A2, HDHD5-AS1, NCAM2, COLGALT2, ATAD3A, MYO1B-AS1, CUX1, ZNF619, ACSM3, DTL, TTLL4, EXOC7, FSD1L, AP001180.2, MIR5194, MIR4449, TULP4, SDC3, SLC29A3, ODAD3, HNRNPF, LINC01176, RNU6-781P,
UNC119B, CDH17, COPA, AGMAT, MAP3K8, REX1BD, CD5, DDHD1, MIR6508, ZNF485, RLF, PTCH1, C6orf120, RNU5A-1, CHRAC1, ROMO1, BMPER, TMEM26, RASSF3-AS1, NEURL4, PSMB8-AS1, ZNF827, IGFL4, MBD3L1, ZNF747-DT,
LINC00863, RN7SL785P, SYAP1, ANKRD18FP, AP002358.1, FLYWCH1, ENSG00000253543, AR, ENSG00000243781, PRSS35, HHATL, ENSG00000271490, TRAV31, ENSG00000227634, DLEC1, LRRC1-DT, ENSG00000132832, GSDMD, ACOT6, ELK4, PABPC4, ENSG00000230280, CYTOR, ENSG00000215418, NEK2,
THPO, GAL3ST2, SHKBP1, IDI2-AS1, ENSG00000226364, AC005609.2, ARAF, PRSS38, DOCK11, MARVELD3, ENPP6, SLC25A17, LHX1-DT, RNU6-283P, SEMA6D, RNU6-788P, AC125613.1, DNMBP-AS1, TUBGCP6, ENSG00000237004, NAP1L1, ZNF583, TUBB7P, ENSG00000279114, TNKS,
LHX5, LPCAT4, LINC01990, PISD, UCHL3, ITGA9-AS1, AC008659.1, TFB1M, DHX33, AC026770.1, AP001189.4, AC027682.5, MIGA2, ENSG00000229559, AGAP2, TRAF4, LOC124904154, ANKRD42-DT, BCL6B, ENSG00000184414, GNA15-DT, MTNR1A, PELATON, AC011455.1, EIF5A2,
ENSG00000237140, H2AZ2, SLC49A4, RNU6-442P, ENSG00000265818, YKT6, SCARNA12, EPN1, ENSG00000204121, AC087289.5, PLXDC2, ZNF606, TCP1P2, ZNF333, C4orf46, ATP5MF-PTCD1, CLBA1, RTTN, GNAS-AS1, LOC105375523, ENSG00000258881, ATF5, ENSG00000251078, ENSG00000166272, SNAPC3,
COL4A5, LINC01022, CHKB-DT, CD274, Z93241.1, VASP, BDH2, ENSG00000228175, LGALS2, ENSG00000260411, ADGRL2, LARP6, RNU4-25P, TUBA4B, NEDD4L, CDK3, POLD2, KCNC2, MMP11, RRAD, EFNA4, MIR518C, SORL1, CUL4A, ENSG00000236813,
TFF2, SEL1L2, GMDS, H2BC6, AC100778.3, SMAD6, NOP16, ROBO1, PSTPIP1, AC010325.2, ASTN2, VCF1, MANEA-DT, MRPS5, MEG3, IFT38, MIA, ENSG00000202415, CLCF1, PRKG1, GDI1, SEC63, ASS1P9, ZNF646, KIF3C,
AL138760.1, MYORG, TNFAIP8, PMS1, ENSG00000220291, GMNC, NT5DC1, NDUFB1, LINC01762, TRIB2, INTS8, AL160271.2, ACOX2, RAB5A, ENSG00000244668, LRRC3-DT, ZNF341-AS1, CTSD, EIF6, SARS2, VASH1, PALS1, COMMD4, DNAJC2, ENSG00000124593,
TRO, GPR61, ENSG00000261235, AFG2A, PARD6G, ENSG00000250313, SVBP, ENSG00000265342, SLC6A17-AS1, AC008972.1, KCND1, NME1-NME2, MS4A6A, CSTPP1, ENSG00000279416, ENSG00000223562, DMRTA1, CATSPER4, PLIN5, LRP2BP, PES1, COL25A1, UTP4, ENSG00000274075, SRSF2,
HLA-L, INTS1, LINC00237, GTPBP6, SLC4A8, ENSG00000258711, ENSG00000255234, AL360182.2, AC051619.7, TTTY14, PHAX, FOXP1, DHX32, LINC02181, ORC6, VWA7, NAALAD2, SUMO1, AC013726.1, LOC124900637, ABCG2, AL023581.1, TMC6, ENSG00000217495, ABHD4,
CCDC148, ENSG00000279068, RALY, RAB40B, TARS2, ZDHHC16, AC006581.2, ENSG00000269546, NABP2, ANKRD34A, CEP120, AC010261.1, POM121L2, AL592430.1, MLF1, DALRD3, ENSG00000236527, TESC, CCDC33, AC005323.2, SEC11A, AC020659.2, SBK2, CCNYL7, CASQ1,
MICU2, ACOT7, FCER2, DNAH10, SPIN1, DHRS7, PCNP, BCRP2, GOLGA8B, ACSF2, ZCCHC8, LINC01305, ENSG00000269516, PPP1CC, ENSG00000266202, ZNF649, LOC105372132, ENSG00000258186, AL157414.2, VPS13D, LSM12, TSPAN32, DESI1, ENSG00000225212, AC005921.2,
SMG1P3, HAPSTR1, RN7SL330P, H3-4, ENSG00000181135, ENSG00000267268, CASTOR3P, SNORD63B, SDHC, ENSG00000265888, C1R, NPM3, ENSG00000259685, PDC-AS1, GPC3, AC007786.3, ENSG00000270954, STOML1, MIR6079, CYP4F12, ENSG00000226747, XPO4, CCNJ, CFAP263, MIR6782,
LOC124904669, LINC00850, GPATCH3, ENSG00000280550, GPER1, PYGO1, DCTN1, PDCL3, NDUFC2, BRICD5, HABP4, C21orf58, LRRC28, MIR320A, RILPL2, AL355472.2, ENSG00000234521, ENSG00000231978, ENSG00000226912, GMPR2, ENSG00000250622, AC073896.4, LOXHD1, INPP5F, LINC01864,
ARID3B, PPIAP88, AL445248.1, LOC101929609, BTF3P6, LINC02617, ENSG00000282097, LINC02784, CDK17, FAM220A, RPL38, VPS4A, LINC03064, ENSG00000267239, GPR146, C18orf63, UBAC2, ENSG00000250914, DMAC2L, ENSG00000256448, SLC35B3, AL020996.3, YEATS4, WDR37, HIBCH,
FAR2-AS1, AL583839.1, PXDC1, RAF1, MIR4521, MCM2, ENSG00000278922, XIRP1, IMPA2, ENSG00000244239, DRG2, B3GAT1, NSL1, ENSG00000273046, BOLA3-DT, ENSG00000270228, CFAP70, EZR-AS1, SRPRA, PSMB4, RPS2P3, PHLDB1, PCYOX1, RNU6-993P, LINC01506,
AC019197.1, SNORD50B, ZNF510, SLC36A3, NUP37, ADAMTS20, XPO7, AKAP14, ENSG00000268222, AP1S2, ASS1P2, METTL14, AC245052.1, GABPA, ENSG00000225506, SCP2D1, PRRT3, AC123912.1, EIF2B5, AP001107.5, ENSG00000279620, AAMP, DOCK11P1, AC009127.1, ENSG00000216523,
OR51C4P, ZFP14, NCF2, PPP4R4, RNU4-36P, ENSG00000228065, AC012313.9, ENSG00000142539, SENP1, CTTN, ENSG00000233483, ENSG00000253227, NICOL1, TMEM183AP2, LOC101929130, TASOR, ITGA3, ITGB1BP1, FAM170B, SPOP, STK17A, AL049775.3, ENSG00000261582, CCDC92, SFXN3,
AL157400.3, KATNBL1P1, KAT14, ZNF829, ENSG00000229900, ENSG00000226420, KBTBD6, MCM10, ENSG00000215440, SSBP4, ENSG00000267261, ITPKB-IT1, RPA2, C1orf159, NUDT16, MAT2B, XPOT, CYP24A1, ENSG00000239569, HERC1, AC091271.1, ENSG00000217566, RNA5SP51, ENSG00000254483, RRP1B,
GRM8-AS1, LINC01562, SYNJ2, MPHOSPH8, PRDM5, NT5DC3, PRKCI, GPATCH2, WDFY3, POLH, MROH6, ENSG00000283367, AL139286.2, ADAM6, MIR885, ZDHHC2, ACAP2, LINC02869, GOLGA2, ENSG00000278144, GZF1, ZBTB49, LOC124900414, AARD, RNA5SP298,
FAM180A, ENSG00000260742, ENSG00000254554, SCAMP4, Z92544.2, SLC25A53, ZNF133, AC010654.1, ZNF230-DT, ZNF814, STKLD1, SLC25A5, MIR1302-3, GCC1, ENSG00000243993, RCHY1, CELF3, SH3RF2, MYH9, KSR1, ENSG00000223734, OTOG, ENSG00000244255, AC007938.3, ENSG00000236928,
AC087742.1, TRIM36, AL357140.2, LINC02363, HIVEP3, HISLA, LOC107986163, POLE3, ITFG2, UTP18, ENSG00000233213, CHCHD7, CR2, RN7SKP130, OR8G3, HMGN5, ENSG00000244560, WIPF1, LRRC8D, PLCG1-AS1, NCOA1, GALNT7, MIR1208, LUZP2, ENSG00000260051,
NOL7, FBXL13, RBM6, LMO7-AS1, SNAP25-AS1, KRTAP19-3, SFMBT1, PLXNA1, ZFAND2A-DT, LINC01970, LLGL2, SMIM9, UCK2, MST1L, MKNK2, ENSG00000238123, TEF, CLIC1, KRIT1, TMEM97, GUSBP1, ENSG00000260735, WDFY2, AACSP1, ENSG00000281825,
ING2-DT, PTMA, PHF24, ENSG00000225969, ZNF142, C18orf32, ENSG00000251463, AC011815.1, ENSG00000237274, IST1, NSD1, NISCH, SLC28A3, POGLUT3, TPM3, LMF2, NRXN2, ZNF121, LENEP, IGSF9, AC063979.2, ENSG00000223965, ENSG00000239969, FOSL2-AS1, SAMD14,
NRXN1-DT, FOXD3-AS1, RNF13, PRKCH, REPIN1, THAP3, RALGPS1, ZFP37, VPS52, ENSG00000258741, C17orf75, COPB2, AOPEP, CHRNA10, RPPH1, PDE6D, TJP3, AC026620.1, BOLA3, ENSG00000278951, RETSAT, ZNF782, SAPCD2P2, CASP14, SLC66A3,
TERC, UBR5, LINC01016, VARS1, ADISSP, ENSG00000215790, AL121906.2, HDGF, SBNO2, HJV, LOC100128770, USP4, MARCHF9, CCDC141, MIR3180-4, FZR1, S100B, ENSG00000237978, ARHGEF2, SORBS2, RNU1-56P, CDK5R1, GMIP, PSME2P4, DIO3OS,
PIP4P2, QARS1, RNU6ATAC, SUFU, YAE1, MIR3130-1, ENSG00000259867, JAK3, ANGPTL4, ENSG00000203709, ENSG00000213297, SNX33, CCDC154, HRCT1, LRP8, GDF9, RN7SL177P, OR51B3P, PLAGL1, ENSG00000267986, TIE1, P4HA3, PORCN, ENSG00000256377, CCND2,
ACVR2B, EFCAB13, USP6NL-AS1, LOC105370061, COX8A, ENSG00000271257, ZNF385A, AC073964.1, NDFIP2, WNT7B, SVOP, AOX1, ENSG00000273155, KCTD10, LOC100288637, LINC01730, AP001437.1, DANT2, AL391863.2, LINC00910, C2orf42, RN7SKP116, GLE1, EIF2AK4, ACTR10,
ARHGAP8, DBN1, NUCB1-AS1, PDCD2, RNA5SP434, MIR3659HG, AL157400.5, TAP2, AUH, MAST3, PPT2, BDNF-AS, KAT2B, ATP1A1-AS1, ENSG00000273106, ZNF501, CCDC32, BCCIP, YDJC, SNX25, ZNF614, AL034548.1, ATP2C2-AS1, C19orf38, SPRYD4,
ALKBH2, ENSG00000224713, FICD, ENSG00000231550, MT-TW, CNIH3, VPS26B, IK, XRN1, AC061961.1, LHX6, TASOR2, MYOF, WDR3, ENSG00000259334, ENSG00000234658, IGHV3-30-2, ATP9A, COA1, FMNL1, AC002310.2, MFAP4, EEF1AKMT3, ACOX1, MED10,
ENSG00000228174, FGD3, MIR615, LAS1L, TEX53, CSNK1D, ENSG00000271889, CAPRIN2, SLC6A7, MDH2, ALG12, AC015802.4, NUMA1, ARGLU1, ENSG00000279283, DLK1, WRAP53, SUV39H1, LHX9, MIR595, ENSG00000266899, BFSP2, TPD52, PDE4D-AS1, AL359636.1,
ENSG00000273796, SLC45A4, POLA1, CDC42EP2, ARHGAP4, ANO6, FLNB, PHF12, RELN, CFAP69, CEP135, ENSG00000243440, NARS2, CDR2-DT, PTAR1, FBXL2, AC004053.1, ENSG00000230146, DNAI1, NF2, SLC17A6, TEX11, DUSP26, ARL10, RAP2A,
MLXIPL, Vault-3, ENSG00000259171, ARPC4, TMEM170B, PFKL, SNORA28, ENSG00000250409, ANKRD55-AS1, ENSG00000226641, LMBR1L, RNVU1-15, BRWD1, KDELR3, GLOD4, ACAT1, HOOK1, TSKU, NXF1, RAB7B, SLC41A3-AS1, ARID5B, C22orf39, RNPEP, PCF11,
ENSG00000226853, NUP50-DT, MAP6, ENSG00000236816, SYT10, ENSG00000223745, ELOVL4, ZSCAN18, AC108134.3, LINC02482, F5, VPS26A, ENSG00000277766, UBTFL10, NOL12, ENSG00000245112, LCOR, SANBR, M1AP, ENSG00000267630, SMCHD1, RSPO1, LCNL1, ARID4B, ARSD,
ZSCAN16, SAV1, SERTAD4, EPB41L4B, ORC1, MIR3617, MIR6821, PODNL1, RNY4, SF3B1, LAMTOR2, AC003982.1, FAM161A, SAE1, ENSG00000231566, GRPEL1, FGD2, CD86, TRAV20, TLR1, B3GNT3, GPR176-DT, RASSF2, CRYBG2, ITPRIPL1,
ENSG00000100101, MT-TA, SETD9, LINC01969, POLDIP2, PDK1, MSC, ENSG00000254336, BDKRB1, ENSG00000234108, PYCR2, SCRIB, LNX1, PCP4, CFAP99, FNBP1, KMT5C, ENSG00000256987, CACHD1, MOGS, PRR16, ENSG00000273432, MIR5587, MIR3936HG, SGTB,
WSB2, POLD3, NDUFAF7, SNRPA, ABCD1, LOC124902453, AL360012.1, ZDHHC7, MIR4638, HEXA-AS1, LSMEM1, OASL, NAT10, ARL1, FBLN2, HOGA1, AC005695.3, RPL27P10, ENSG00000268643, INGX, FNDC3A, ENSG00000258917, RPRD2, ENSG00000234261, NTPCR,
DZIP3, OSBPL1A, AL133230.1, PTPRC, RPL23A, AC009269.3, NUP210P1, ARHGAP1, RBM33-DT, RAB13, CLIC3, Z97192.1, AC118754.2, SLC33A1, ENSG00000268751, LINC02288, MSR1, FAM133GP, SLC39A10, IL21R-AS1, NLRP2, CCDC9B, ATAD2B, USHBP1, PPP6R3,
AC026202.1, ENSG00000251357, CLEC20A, FMC1-LUC7L2, MON1A, TRMT10BP1, KICS2, LINC02987, N4BP2L2, CLTA, EMC9, TANC2, GNA12, AL023881.1, H2AC16, RNF5, AL390066.1, ENSG00000230021, EIF4EBP3, AP001172.2, B4GALT1, GALK1, WNT2B, GSG1L, DDX11,
WDR24, SH2D3A, CCDC170, LINC02982, VDAC1P13, PPP1R15B, CCDC9, KPNA4, LOC124900433, LINC02724, ENSG00000259564, SPRY1, SEMA4G, NELL2, L3MBTL3, VAMP8, FBXO45, DARS1-AS1, AC073283.2, ENSG00000274922, AMIGO1, ENSG00000261793, MIR4734, ENSG00000274430, URB2,
EML3, TAPBP, EFCAB7, UFC1, EP400, RIGI, HMGN2, HPS4, BMS1, NBPF1, TRMT44, FAM120AOS, CACNG2, DCTN6, TIMCC, ENSG00000217878, LYAR, NUP155, ZNF667, CIPC, AL133410.1, AC090164.2, UBAP2L, STARD13, ENSG00000232445,
ENSG00000157306, NDFIP2-AS1, ANGEL1, TMEM183AP1, MCIDAS, MIR193BHG, GPN1, LINC00552, AC106886.3, MICAL1, UBAP2, ZNF652-AS1, OVAAL, GFUS, NFE2L2, PHKB, EIF2AP4, MIR888, CATIP, BRD8, ENSG00000236751, PREX1, MCPH1, KLF2P2, EFHD1,
RAB33A, CABCOCO1, ENSG00000246627, JRKL, LINC02202, DYNLL1, ATP6V1E1, ZNF532, MIR365A, ENSG00000267640, TTC21A, PRPF31, MID2, ENSG00000224063, TSPAN15, CEBPZOS, STK16, DPPA4, SLC38A2, ENSG00000236405, AP1M2, MINDY1, ABALON, GREB1, DAB2IP,
MAGI1, NSUN4, AC009133.2, KDM2B, ENSG00000214106, ZNF763, PLPPR1, PPM1F, AC133550.3, TMED9, GPR160, ATRN, AP000892.3, PAX8-AS1, ABHD14A-ACY1, ENSG00000231136, RNA5SP124, ENSG00000280351, AC079336.1, PTPA, CSNK1A1P1, RFPL3S, HERC4, AC010307.3, ENSG00000280247,
AC009269.5, SPATA1, LCAT, WDFY3-AS2, EIF4A2, ZNF391, RNU6-1265P, VPS13C, CASP8, AC090791.1, C9orf163, ENSG00000269026, ENSG00000260441, CSTF1, GINS3, PRRC2A, KIDINS220, KCNK6, LOC102724323, HOXA9, AC131238.1, TEDC2, ENSG00000272779, LINC02851, ABRAXAS1,
ENSG00000255121, OIP5, HADHB, ENDOD1, JUND, GATM, EEF1A1P14, NATD1, PHF11, ENSG00000273345, CTRB1, AC007114.2, EGR1, KBTBD3, ZNF227, NUP50, HEXIM2-AS2, HEMK2, MIR128-2, CLCN3, SNTG2, SLC41A1, ENSG00000268083, ENSG00000259641, PELI3,
WDR41, SCLY, KIF6, ENSG00000179101, ENSG00000229331, ENSG00000224032, PREB, COLGALT1, CEP89, ENSG00000259832, ENSG00000273084, ENSG00000196301, C6orf141, SMARCE1, YIPF1, MAP4K3-DT, NCOA6, ENSG00000216519, ZNF181, SDAD1P4, TMEM8B, CDC42BPG, GALNT18, ENSG00000230789, DCSTAMP,
SNORA74B, PARP6, NLE1, SNORA50C, SUGT1-DT, ENSG00000235361, ETNK1, SNAI3-AS1, LRRC37A6P, ENSG00000259347, MIR5696, RPL26P30, RBMS3, PDZD8, TOM1L2, ZNF572, MIR1293, RASSF7, ENSG00000269303, ZBED5, SNORD3J, BCAP29, HHIPL2, ENSG00000237861, ENSG00000261439,
DDAH1, TWF2-DT, ZNF37A, AL732292.2, ST6GAL1, ENSG00000283234, ENSG00000275069, KRTCAP2, CCDC162P, PELO, SPTLC1, RTL10, PRLH, RPS3A, ASGR2, SLC19A1, LINC00327, MROH3P, TRMT9B, ENSG00000275103, AP004609.1, RNF41, ENSG00000275029, CEP170B, UBTD2,
ZNF461, WDR20, GNB5, PRELP, MMP24, MED13L, CHCHD2, ENSG00000280836, RNU5E-1, MPI, RNU1-134P, DNAJB7, TLK2, ENSG00000250048, RTN4RL1-AS1, SLC41A3, SIMC1, RNU5E-4P, RFNG, AL049780.1, ENSG00000268107, ARL6IP5, GAS2, AFAP1-AS1, SLC7A11,
RNU6-675P, ENSG00000251374, IGLV1-47, TRPM3, AC073314.1, IFT52, COA6-AS1, ENSG00000264971, ENSG00000255054, ENSG00000273137, NIPSNAP1, ENSG00000279122, ENSG00000234592, ENSG00000278915, IL17D, PPP1R35, SUGT1P2, BBS10, RUFY4, ATP1A4, FAM124A, RPL23, ZPLD2P, ZBTB11, AC009041.1,
HINT3, AP1S3, TRHDE, IL19, FGF13-AS1, EGOT, HRAS, SNHG1, IGF2R, USE1, AP005137.2, THNSL2, ENSG00000253820, TMEM101, AC006974.1, VSIR, SLBP, ANKS1A, PITPNM2, SBSN, AC093904.1, FREM1, ENSG00000279756, GFI1, MRFAP1L2,
TEKT3, MIGA1, LINC02145, RAET1E-AS1, DCHS2, ENSG00000267786, CNTRL, PDHX, ZNF354A, MIR5588, ENSG00000250258, ZSWIM5, ENSG00000229497, ENSG00000260247, MTCYBP20, EXOSC5, ENSG00000257896, ACE, TC2N, P4HTM, LRRC1, NOMO3, ENSG00000249378, POLR2B, BANF1,
SEC22C, KLHL7, TSPAN8, SRD5A1, FOXF2-DT, PCAT7, CLPTM1, AL353803.5, SPHK2, ISLR2, FGF13, CASD1, ENSG00000257489, AC079385.2, ENSG00000275198, AC107375.1, BCKDHB, MORC2, AL445493.3, CHDH, WNT9A, SSBP3P6, MRPS9-AS2, PACSIN2, DCLRE1C
